Organism: Homo sapiens
Source: Enrichr library PFOCR Pathways 2023
Set type: genes read from a pathway figure of a published paper
Resource: https://pfocr.wikipathways.org/

Genes (26):
TBK1, RASGRP2, TLR2, TLR7, IL4, CDC42, TLR8, ITK, TOLLIP, CTSK, CD40, TLR1, SHE, CP, TLR4, TRAF3, TAB2, FADD, CRK, CD14, GRB2, TIRAP, PDC, LBP, TIAM1,
GAL

Set: PMC5108086 F3
Study: PMC5108086
